Disease: pyelonephritis
Species: Drosophila melanogaster
Database: Alliance of Genome Resources disease annotations
Description: Inflammation of the KIDNEY involving the renal parenchyma (the NEPHRONS); KIDNEY PELVIS; and KIDNEY CALICES. It is characterized by ABDOMINAL PAIN; FEVER; NAUSEA; VOMITING; and occasionally DIARRHEA.
Identifier: DOID:11400
Synonyms: Necrotizing Pyelonephritis; Pyelonephritis, Acute Necrotizing
Parent terms: is a interstitial nephritis; is a pyelitis
Evidence codes: IEA electronic annotation

Associated genes (12):
- Ance-2 (Ance-2): marker via orthology, IEA based on ACE (Hsa)
- Ance-3 (Ance-3): marker via orthology, IEA based on ACE (Hsa)
- Tehao (tehao): implicated via orthology, IEA based on TLR1 (Hsa)
- Cyt-b5 (Cytochrome b5): marker via orthology, IEA based on Cyb5a (Rno)
- Acer (Angiotensin-converting enzyme-related): marker via orthology, IEA based on ACE (Hsa)
- scw (screw): marker via orthology, IEA based on Bmp7 (Rno)
- Toll-9 (Toll-9): implicated via orthology, IEA based on TLR1 (Hsa)
- Ance-5 (Ance-5): marker via orthology, IEA based on ACE (Hsa)
- gbb (glass bottom boat): marker via orthology, IEA based on Bmp7 (Rno)
- Tl (Toll): implicated via orthology, IEA based on TLR1 (Hsa)
- Ance (Angiotensin converting enzyme): marker via orthology, IEA based on ACE (Hsa)
- Ance-4 (Ance-4): marker via orthology, IEA based on ACE (Hsa)
